# positive regulation of peptidase activity

Organism: Homo sapiens
Source: Gene Ontology annotations
Aspect: biological process
Evidence codes: IDA direct assay; IMP mutant phenotype

Any process that increases the frequency, rate or extent of peptidase activity, the hydrolysis of peptide bonds within proteins.

Genes annotated directly (2):
- PRSS22 (serine protease 22): involved in, IDA (has input PLAU; has input PRSS22) PMID:15701722
- RCN3 (reticulocalbin 3): involved in, IMP PMID:28939891

Further genes annotated to more specific terms (8):
CR1, GRN, PRELID1, PSENEN, SEMG1, SEMG2, TANK, VSIR

Identifier: GO:0010952
Parent terms: is a positive regulation of proteolysis; is a positive regulation of hydrolase activity; is a regulation of peptidase activity
Child terms with annotated genes: positive regulation of endopeptidase activity (6); positive regulation of aspartic-type peptidase activity (1); positive regulation of ubiquitin-specific protease activity (1)
